Organism: Mus musculus
Source: Alliance of Genome Resources curated wild-type expression
Aspect: anatomical structure

Genes expressed here (31):
- Zic4 (zinc finger protein of the cerebellum 4): (TS17, RNA in situ) PMID:15895369
- Galnt7 (polypeptide N-acetylgalactosaminyltransferase 7): (TS20, RNA in situ) PMID:11159923
- Vim (vimentin): (TS17, immunohistochemistry) PMID:11514563
- Vax2 (ventral anterior homeobox 2): (TS20, RNA in situ) PMID:10485894
- Aimp1 (aminoacyl tRNA synthetase complex-interacting multifunctional protein 1): (TS22, RNA in situ) PMID:10878614
- Pax2 (paired box 2): (TS20, immunohistochemistry) PMID:18700968
- Foxg1 (forkhead box G1): (TS15, RNA in situ) PMID:8575293
- Arx (aristaless related homeobox): (TS18, RNA in situ) PMID:9256348
- Yaf2 (YY1 associated factor 2): (TS16, RNA in situ) PMID:14557078
- Casp9 (caspase 9): (TS19, immunohistochemistry) PMID:10960682
- Gadd45a (growth arrest and DNA-damage-inducible 45 alpha): (TS15, RNA in situ) PMID:21843656
- Pygo2 (pygopus 2): (TS20, RNA in situ) PMID:15234002
- Ptprm (protein tyrosine phosphatase receptor type M): (TS20, knock-in reporter) PMID:12895029; (TS15, knock-in reporter) PMID:12895029
- Lypd1 (Ly6/Plaur domain containing 1): (TS23, RNA in situ) PMID:21267068
- Otx2 (orthodenticle homeobox 2): (TS20, RNA in situ) PMID:8101484
- Zfp24 (zinc finger protein 24): (TS20, RNA in situ) PMID:18096443; (TS21, RNA in situ) PMID:18096443
- Zdhhc2 (zinc finger, DHHC domain containing 2): (TS23, RNA in situ) PMID:21267068
- Vax1 (ventral anterior homeobox 1): (TS15, RNA in situ) PMID:12397106
- Npr3 (natriuretic peptide receptor 3): (TS17, RNA in situ) PMID:15196958
- Dlx1 (distal-less homeobox 1): (TS20, RNA in situ) PMID:7687285
- Gpc3 (glypican 3): (TS17, RNA in situ) PMID:17107664
- Zic5 (zinc finger protein of the cerebellum 5): (TS20, RNA in situ) PMID:15736266; (TS17, RNA in situ) PMID:15736266
- Spred2 (sprouty-related EVH1 domain containing 2): (TS20, knock-in reporter) PMID:20882678; (TS21, knock-in reporter) PMID:20882678
- Nnat (neuronatin): (TS16, RNA in situ) PMID:7556909
- Anxa4 (annexin A4): (TS20, immunohistochemistry) PMID:8744441
- Casp3 (caspase 3): (TS17, immunohistochemistry) PMID:14604764; (TS17, immunohistochemistry) PMID:10618441; 1 more
- Dach1 (dachshund family transcription factor 1): (TS15, RNA in situ) PMID:9915577
- Dpyd (dihydropyrimidine dehydrogenase): (TS23, RNA in situ) PMID:21267068
- Zic2 (zinc finger protein of the cerebellum 2): (TS20, RNA in situ) PMID:15736266; (TS17, RNA in situ) PMID:15736266
- Mtus2 (microtubule associated tumor suppressor candidate 2): (TS23, RNA in situ) PMID:21267068
- Adcyap1r1 (adenylate cyclase activating polypeptide 1 receptor 1): (TS23, RNA in situ) PMID:21267068

Structure: diencephalon lamina terminalis
Identifier: EMAPA:16904
Parent terms: part of diencephalon
